Organism: Mus musculus
Source: Gene Ontology annotations
Aspect: biological process
Evidence codes: IEA electronic annotation

Genes annotated directly (1):
- Allc (allantoicase): involved in, IEA

GO term: allantoin catabolic process
The chemical reactions and pathways resulting in the breakdown of allantoin, (2,5-dioxo-4-imidazolidinyl)urea.
Identifier: GO:0000256
Synonyms: allantoin assimilation; allantoin breakdown; allantoin catabolism; allantoin degradation
Parent terms: is a allantoin metabolic process; is a catabolic process
